Compound: phenylbutazone
Species: Homo sapiens
Database: DSigDB
Evidence: text mining of abstracts

Genes named with it (2):
- ALB (albumin): PMID 23083114, 20429273, 20429273, 22860573, 24354928, 21856214
- GYPE (glycophorin E (MNS blood group)): PMID 20828969, 22572482, 22572482, 22572482, 23996546, 23996546
